Transcription factor: ATOH7 (atonal bHLH transcription factor 7)
Species: Homo sapiens
Database: ChEA3 tissue library, other lower GI
Content: genes co-expressed with the factor in samples of this tissue

Co-expressed genes (300):
UBTFL9, RP4-798A17.5, MSMB, RP11-386I14.2, SLC35G1, TAAR3P, SLAMF6P1, RP11-83M16.4, TMPRSS15, ASAH2B, FMO5, RPL39P40, PRSS58, KRT222, SPAM1, PI4K2B, MTND4P20, GBA3, OR7E83P, RP11-569G9.7, RP11-442P12.2, MTND4P19, RP11-533K9.3, UBE2V2P1, AKR7L,
GCLM, RPS29P12, CCT8P1, AC114755.3, NAT2, UBE2FP1, KRT2, CHN2, AC010525.5, LUZP6, KCNK10, REG1CP, MTARC2, LARP7P1, RPS20P1, RBP3, RP11-703P11.1, RP4-631H13.4, FAM3B, NLRP9, TRIM36, RP11-255M6.1, RP11-12D24.6, GKN2, CYP2C9,
AC009961.5, SIGLEC12, PRKAB2, PPP1CC, EQTN, RP11-344G13.2, RP11-107P7.1, CYBRD1, EMB, ACADM, PTGR1, STRADB, BUB1P1, AXDND1, MEMO1P1, GDPD1, GNAT3, GSTA7P, TRIM10, CTSE, RP1-13D10.3, RP11-266I3.9, DEPDC7, SNX18P23, RP11-115L11.1,
OR7E117P, RP11-459D22.1, HSD17B11, FABP12, SPACA4, VNN1, AC000041.8, PRSS59P, CYP2C58P, RP4-580O19.2, SULT1C3, MTCH2, SLC26A3, NPHS2, BCL2L15, MUCL3, ADH6, HACL1, CDKN2B, SNRPGP17, CYCSP27, RP11-448K10.1, UNC5D, BPIFC, AC092569.2,
PAQR8, HLFP1, KRT223P, POU1F1, ACKR4, ACOT12, RP11-1018J11.1, EPB41L4B, GCNT2P1, CKAP2P1, ETFDH, TMSB4XP3, TRBV3-2, MEP1B, PDK4, OIT3, FABP3P2, RP11-366L18.1, RP11-244N20.7, SLC25A15P3, SLC41A2, PDSS1, ME1, CAPN13, SMPD4P1,
RP11-203M5.6, CTD-2651B20.4, RCC2P1, VSIG10, RP11-66C24.1, RP11-296A16.1, CTD-2611O12.6, CMAS, MTCO2P31, SLC4A4, CCL15, CROT, SLC10A5P1, ASAH2, HCN4, AC098614.1, ELL3, SLC5A1, CTC-436P18.5, ME2, XK, HPGD, GLO1, SLC51B, GSTA6P,
RP11-1060J15.5, RP11-217F16.1, CYP2C18, SLC25A15, KRTAP3-2, FOLH1, CMBL, TGFA, VDAC1P2, ADTRP, MTND3P5, RPL36AP43, CYP2C19, SDR16C5, KLKB1, SERPINI2, RP11-490D19.11, KRT72, RP11-640A1.4, LYSMD2, ATP1B1, RNFT1P2, RP11-3L10.2, PTGES3P3, SLC30A10,
RP11-305E17.4, CIMAP2, CDS1, MICAL2, CYCSP19, RP11-255E6.5, GPAT3, SLC5A4, SCP2, ADCY10, CDCA4P1, TRPC7, PDX1, XKRX, TMEM236, KRT17P5, TMEM171, PON2, ADI1, APOBEC1, CD58, RGS2, IQGAP2, TMT1A, CDC50B,
RP11-844P9.4, UBE2V2P3, RP11-278L15.6, NIPA1, IGSF23, TRGV10, LDHAL6EP, FDX1, ABCG5, SMPDL3A, SLC4A7, AZGP1P1, TM4SF4, RP11-83M16.3, EPB41L3, ENPEP, NDFIP2, ARHGEF26, RPL15P21, MTND5P25, ABCC13, LYPD6B, CYCSP33, NAT1, CRYZ,
SDHD, IYD, S100G, RP1-128M12.3, RP11-235E17.5, PRM1, NPY6RP, GSTM2P1, BCO1, GCNT4, TSPAN8, RP1-127L4.10, SLC9A2, BOD1L2, CYP3A5, FMO4, NDUFB10P1, LRRC66, GSKIP, PLEKHS1, HADHB, RP4-657E11.10, RP11-1149M3.2, SLC17A8, SLC25A3P2,
CHPT1, MTND4P23, AC098614.2, SLC25A20, PHEX, PBLD, RP11-507E23.1, LRAT, AKR1C3, SHMT1, FKBP5, HTR4, AC073464.4, TPMT, NUDT16, CASP7, CYP2J2, SLC44A5, NPM1P25, RP1-95L4.4, TNIK, CYP4F3, MAB21L4, FAM9A, FTOP1,
HEBP1, FKBP1B, SGK2, DQX1, PCYT1A, AC072052.7, IDH3A, RP11-312J18.5, CLDN23, SLC31A1, MYO5B, ACADSB, SLC5A9, MYRFL, AQP11, RP11-195C7.3, KB-1572G7.4, ZNF488, ALDH3A2, ABCD3, RP11-492I2.1, SOWAHB, MYH15, SULT4A1, AGR3
